achondroplasia
Danio rerio, Alliance of Genome Resources disease annotations

An osteochondrodysplasia that is characterized by short stature caused by rhizomelic shortening of the limbs, characteristic facies with frontal bossing and midface hypoplasia, exaggerated lumbar lordosis, limitation of elbow extension, genu varum, and trident hand and that has material basis in heterozygous mutation in the fibroblast growth factor receptor-3 gene (FGFR3) on chromosome 4p16.3. Achondroplasia results in dwarfism due to the abnormal ossification of cartilage in the long bone.

Identifier: DOID:4480
Synonyms: ACH; achondroplasias; achondroplastic physique; chondrodystrophia; osteosclerosis congenita; skeleton-skin-brain syndrome
Parent terms: is a osteochondrodysplasia; is a Dwarfism
Child terms with annotated genes: pseudoachondroplasia (1); achondrogenesis type IA (1); achondrogenesis type IB (1); achondrogenesis type II (2); SADDAN (1); thanatophoric dysplasia (4)
Evidence codes: IEA electronic annotation

Associated genes (9):
- acana (aggrecan a): implicated via orthology, IEA based on Acan (Mmu)
- acanb (aggrecan b): implicated via orthology, IEA based on Acan (Mmu)
- fgfr3 (fibroblast growth factor receptor 3): implicated via orthology, IEA based on FGFR3 (Hsa); IEA based on FGFR3 (Hsa), Fgfr3 (Mmu)
- nppc (natriuretic peptide C): implicated via orthology, IEA based on Nppc (Mmu)
- npr2 (natriuretic peptide receptor 2): implicated via orthology, IEA based on Npr2 (Mmu)
- pthlha (parathyroid hormone-like hormone a): implicated via orthology, IEA based on Pthlh (Mmu)
- pthlhb (parathyroid hormone-like hormone b): implicated via orthology, IEA based on Pthlh (Mmu)
- spred2a (sprouty related EVH1 domain containing 2a): implicated via orthology, IEA based on Spred2 (Mmu)
- spred2b (sprouty related EVH1 domain containing 2b): implicated via orthology, IEA based on Spred2 (Mmu)

Further genes annotated to more specific terms (6):
- col2a1b (collagen, type II, alpha 1b)
- hspg2 (heparan sulfate proteoglycan 2)
- col2a1a (collagen, type II, alpha 1a)
- trip11 (thyroid hormone receptor interactor 11)
- slc26a2 (solute carrier family 26 member 2)
- comp (cartilage oligomeric matrix protein)
